# activation of protein kinase A activity

Organism: Mus musculus
Source: Gene Ontology annotations
Aspect: biological process
Evidence codes: ISO sequence orthology; ISS sequence or structural similarity

Any process that initiates the activity of the inactive enzyme protein kinase A.

Genes annotated directly (2):
- Adcy8 (adenylate cyclase 8): involved in, ISS; ISO
- Ucn (urocortin): involved in, ISO

Identifier: GO:0034199
Synonyms: protein kinase A activation
Parent terms: is a activation of protein kinase activity
